Phenotype: adult central complex
Species: Drosophila melanogaster
Database: FlyBase phenotype annotations (phenotypic class, or the anatomical structure affected)
Description: A midline crossing complex of the synaptic neuropil domains of the adult brain: the ellipsoid body, the fan-shaped body, the three paired noduli, the asymmetrical bodies and the protocerebral bridge. It is closely associated with another paired synaptic neuropil domain, the lateral complex. It lies in the middle of the brain between the pedunculi of the mushroom bodies and is bounded ventrally by the esophagus, dorsally by the pars intercerebralis and laterally by the antenno-glomerular tracts.
Identifier: FBbt:00003632
Synonyms: adult central body complex; CX
Parent terms: is a synaptic neuropil block; part of adult cerebrum; part of adult protocerebrum
Child terms with annotated genes: protocerebral bridge (8); nodulus (10); central body (42)

Genes whose perturbation gives this phenotype (12):
- ccb (central complex broad): ccb<ks145> PMID:8478679; ccb<ks145> PMID:10512977
- drl (derailed): drl<R343> PMID:9767102; drl<2> PMID:9858681; drl<PGAL8> PMID:9858681; 2 more
- ey (eyeless): ey<JD> PMID:11153010; ey<D1Da> PMID:11153010
- mbd (mushroom body deranged): mbd<1> PMID:8790424
- mud (mushroom body defect): mud<4> PMID:10623902; mud<1> PMID:8790424
- Nrg (Neuroglian): Nrg<892> PMID:8790424; Nrg<892> PMID:8478679; Nrg<ibx> PMID:16268990; 2 more
- pdm3 (pou domain motif 3): pdm3<1> PMID:22190420
- Pen (Pendulin): Pen<mbmB> (male) PMID:31965871; Pen<mbmB> PMID:8790424
- SNF4Agamma (SNF4/AMP-activated protein kinase gamma subunit): SNF4Aγ<loe> PMID:12456644
- Ten-a (Tenascin accessory): Ten-a<cbd-KS96> PMID:4020527; Ten-a<cbd-KS96> PMID:8478679; Ten-a<cbd-KS96> PMID:10512977; 4 more
- TfAP-2 (Transcription factor AP-2): TfAP-2<19> PMID:11262226
- Vps13 (Vacuolar protein sorting 13): Vps13<c03628> PMID:28107480

Further genes annotated to more specific terms (37):
- babo (baboon)
- brp (bruchpilot)
- bst
- bwa (brain washing)
- cas (castor)
- ccd (central complex deranged)
- cex (central complex)
- chico (chico)
- cib (ciboulot)
- cxb (calyx bulging)
- Cyfip (Cytoplasmic FMR1 interacting protein)
- dare (defective in the avoidance of repellents)
- Dscam1 (Down syndrome cell adhesion molecule 1)
- ebo (ellipsoid body open)
- fdl (fused lobes)
- fmb (fused mushroom bodies)
- inc (insomniac)
- LIMK1 (LIM domain kinase 1)
- mbmC (mushroom body miniature C)
- mbr (mushroom bodies reduced)
- Mcm3 (Minichromosome maintenance 3)
- Mrtf (Myocardin-related transcription factor)
- Nab2 (Nuclear polyadenosine RNA-binding 2)
- neur (neuralized)
- nob (no bridge)
- oc (ocelliless)
- ph-p (polyhomeotic proximal)
- PlexB (Plexin B)
- Ptpmeg (Protein tyrosine phosphatase Meg)
- robo3 (roundabout 3)
- Sema5c (Semaphorin 5c)
- sli (slit)
- sni (sniffer)
- Tao (Tao)
- tay (tay bridge)
- vap (vacuolar peduncle)
- Vav (Vav guanine nucleotide exchange factor)
